Organism: Homo sapiens
Source: Enrichr library Rare Diseases AutoRIF ARCHS4 Predictions
Set type: genes associated with a disease
Resource: https://amp.pharm.mssm.edu/geneshot/

Genes (200):
ABCA12, ABCA8, ABLIM1, ACOT11, ADGRF4, AFDN, AFF4, AHNAK2, ALS2CL, AMOTL1, ANKRD17, ANXA8, ANXA8L1, AOPEP, AQP3, ARHGAP21, ARHGAP5, ARHGEF12, ARHGEF37, ARHGEF5, ASTN2, ATP9B, B4GALNT2, BIRC6, BLOC1S6,
BLTP1, BMPR2, BNC1, C1orf116, CAMSAP2, CAPNS2, CAST, CCDC125, CDC42BPA, CDC42BPB, CDH3, CELSR1, CERS3, CFAP69, CH507-42P11.8, CLASP1, CLCA2, CLCN3, CLDN1, CLIP1, CLN5, CNOT12, COL17A1, CPLANE1, CRYBG3,
CTNND1, CWH43, DDR1, DIP2B, DLG1, DNAJC10, DOCK1, DOCK9, DSC2, DSC3, DSG1, DSG3, DSP, DST, DUOXA1, ECM2, EHF, EMCN, EMP1, EPPK1, ERVW-1, EXOC6B, FAM241A, FAT2, FEM1B,
FERMT1, FGFBP1, FHIP1A, FLNB, FRK, FZD6, GJB2, GJB3, GJB4, GJB5, GJB6, GPR87, GRHL3, HECTD4, HERC2, HR, IFFO2, IL20RB, INTU, IRF6, JAG1, JAG2, JUP, KANSL1L, KIAA1217,
KIAA1328, KIAA1671, KIF13A, KLF5, KLK5, KLK7, KMT2C, KRT14, KRT15, KRT16, KRT17, KRT5, KRT6A, KRT6B, LAD1, LAMA3, LAMB3, LAMC2, LIMA1, LPP, LRIG1, LYPD3, MACF1, MIPOL1, MPDZ,
MRTFB, MTUS1, MYCBP2, MYO1B, MYO5B, MYORG, NCKAP1, NECTIN1, NF1, PALLD, PALMD, PATJ, PDZD2, PERP, PHLDB1, PKP1, PKP3, PLA2G4F, PNLIPRP3, POF1B, PPFIBP1, PPL, PPP1R13L, PTGFRN, PTHLH,
PTPN3, PTPRB, PTPRK, RALGAPA1, REV3L, RHOB, RPAP2, S100A14, SACK1B, SASH1, SDC1, SECISBP2L, SEMA3C, SERPINB13, SERPINB5, SETD7, SFN, SFT2D2, SH3D19, SH3RF2, SLC20A2, SLK, SLMAP, SMG1, SNX13,
SPAG9, SPTBN1, TACC2, TACSTD2, TANC1, TAOK1, TBC1D8, THSD4, TIGD1, TINAGL1, TJP1, TMEM45A, TNS1, TNS4, TRIM29, VPS13D, VWF, WDFY3, WNK1, WWC1, ZBTB7C, ZFYVE9, ZNF621, ZNF704, ZNF750

Gene list: 1q21.1 microdeletion syndrome
